Phenotype: Multiple enchondromatosis
Species: Homo sapiens
Database: Human Phenotype Ontology gene annotations
Identifier: HP:0005701
Parent terms: is a Abnormal cartilage morphology; is a Enchondroma

Genes with this phenotype in their diseases (10):
- COL2A1 (collagen type II alpha 1 chain): Dysspondyloenchondromatosis (ORPHA:85198, very frequent)
- IDH1 (isocitrate dehydrogenase (NADP(+)) 1): Maffucci syndrome (ORPHA:163634, very frequent); Ollier disease (ORPHA:296, very frequent); Metaphyseal chondromatosis with D-2-hydroxyglutaric aciduria (ORPHA:99646, very frequent)
- IDH2 (isocitrate dehydrogenase (NADP(+)) 2): Maffucci syndrome (ORPHA:163634, very frequent); Ollier disease (ORPHA:296, very frequent)
- MAD1L1 (mitotic arrest deficient 1 like 1): mosaic variegated aneuploidy syndrome 7 with inflammation and tumor predisposition (OMIM:620189, 1/1)
- POLR1B (RNA polymerase I subunit B): Treacher-Collins syndrome (ORPHA:861, occasional)
- POLR1C (RNA polymerase I and III subunit C): Treacher-Collins syndrome (ORPHA:861, occasional)
- POLR1D (RNA polymerase I and III subunit D): Treacher-Collins syndrome (ORPHA:861, occasional)
- PTH1R (parathyroid hormone 1 receptor): Ollier disease (ORPHA:296, very frequent)
- PTPN11 (protein tyrosine phosphatase non-receptor type 11): metachondromatosis (OMIM:156250, 12/12); Metachondromatosis (ORPHA:2499, very frequent)
- TCOF1 (treacle ribosome biogenesis factor 1): Treacher-Collins syndrome (ORPHA:861, occasional)
